Organism: Danio rerio
Source: Gene Ontology annotations
Aspect: biological process
Evidence codes: ISS sequence or structural similarity

Genes annotated directly (1):
- gja1b (gap junction protein alpha 1b): involved in, ISS

Further genes annotated to more specific terms (91):
- arhgap21b (Rho GTPase activating protein 21b)
- arhgef11 (Rho guanine nucleotide exchange factor 11)
- arl8a (ARF like GTPase 8A)
- arl8ba (ARF like GTPase 8Ba)
- arl8bb (ARF like GTPase 8Bb)
- bicdl1 (BICD family like cargo adaptor 1)
- bicdl2 (BICD family like cargo adaptor 2)
- borcs5 (BLOC-1 related complex subunit 5)
- ccdc39 (coiled-coil domain 39 molecular ruler complex subunit)
- ccdc40 (coiled-coil domain 40 molecular ruler complex subunit)
- ccdc57 (coiled-coil domain containing 57)
- cep131 (centrosomal protein 131)
- cep70 (centrosomal protein 70)
- cfap298 (cilia and flagella associated protein 298)
- cfap53 (cilia and flagella associated protein 53)
- clstn1 (calsyntenin 1)
- daw1 (dynein assembly factor with WD repeats 1)
- dctn2 (dynactin subunit 2)
- dnaaf11 (dynein axonemal assembly factor 11)
- dnaaf2 (dynein axonemal assembly factor 2)
- dnah6 (dynein, axonemal, heavy chain 6)
- dnah9 (dynein, axonemal, heavy chain 9)
- dnah9l (dynein, axonemal, heavy polypeptide 9 like)
- drc4 (dynein regulatory complex subunit 4)
- dtnbp1a (dystrobrevin binding protein 1a)
- dync1i2a (dynein, cytoplasmic 1, intermediate chain 2a)
- dync1i2b (dynein, cytoplasmic 1, intermediate chain 2b)
- dync2h1 (dynein cytoplasmic 2 heavy chain 1)
- dync2i1 (dynein 2 intermediate chain 1)
- dync2li1 (dynein, cytoplasmic 2, light intermediate chain 1)
- dynlt2b (dynein light chain Tctex-type 2B)
- foxj1a (forkhead box J1a)
- gle1 (GLE1 RNA export mediator)
- htt (huntingtin)
- ift122
- ift140
- ift172
- ift20
- ift46
- ift54
- ift56
- ift57
- ift70
- ift74
- ift88
- ippk (inositol-pentakisphosphate 2-kinase)
- kif16bb (kinesin family member 16Bb)
- kif17 (kinesin family member 17)
- kif1aa (kinesin family member 1Aa)
- kif1ab (kinesin family member 1Ab)
- kif1b (kinesin family member 1B)
- kif23 (kinesin family member 23)
- kif3a (kinesin family member 3A)
- kif5aa (kinesin family member 5A, a)
- kif5c (kinesin family member 5C)
- kifbp (kinesin family binding protein)
- lrrc23 (leucine rich repeat containing 23)
- mcamb (melanoma cell adhesion molecule b)
- mfn2 (mitofusin 2)
- mgarpa (mitochondria localized glutamic acid rich protein a)
- mgarpb (mitochondria localized glutamic acid rich protein b)
- myo1d (myosin 1D)
- ndel1a (nudE neurodevelopment protein 1-like 1a)
- ndel1b (nudE neurodevelopment protein 1-like 1b)
- odad3 (outer dynein arm docking complex subunit 3)
- ofd1 (OFD1 centriole and centriolar satellite protein)
- poc1b (POC1 centriolar protein B)
- psen2 (presenilin 2)
- rfx3 (regulatory factor X, 3 (influences HLA class II expression))
- rhot1a (ras homolog family member T1a)
- rhot2 (ras homolog family member T2)
- rpgrb (retinitis pigmentosa GTPase regulator b)
- ruvbl1 (RuvB-like AAA ATPase 1)
- ruvbl2 (RuvB-like AAA ATPase 2)
- si:ch211-235m3.5 (si:ch211-235m3.5)
- spast (spastin)
- stard9 (StAR-related lipid transfer (START) domain containing 9)
- stau2 (staufen double-stranded RNA binding protein 2)
- tmem108 (transmembrane protein 108)
- tmem201 (transmembrane protein 201)
- tmem218 (transmembrane protein 218)
- trak1a (trafficking protein, kinesin binding 1a)
- trim46a (tripartite motif containing 46a)
- trim46b (tripartite motif containing 46b)
- ttc21a (tetratricopeptide repeat domain 21A)
- ttc21b (tetratricopeptide repeat domain 21B)
- tulp3 (TUB like protein 3)
- vamp7 (vesicle associated membrane protein 7)
- vezt (vezatin, adherens junctions transmembrane protein)
- wdr19 (WD repeat domain 19)
- wdr35 (WD repeat domain 35)

GO term: microtubule-based transport
A microtubule-based process that results in the transport of organelles, other microtubules, or other cellular components. Examples include motor-driven movement along microtubules and movement driven by polymerization or depolymerization of microtubules.
Identifier: GO:0099111
Parent terms: is a transport
Child terms with annotated genes: epithelial cilium movement involved in extracellular fluid movement (31); transport along microtubule (64)
